Organism: Danio rerio
Source: FishEnrichr library GO Biological Process 2018
Set type: genes annotated to a Gene Ontology biological process

Genes (49):
pax6a, mapk7, hnrnpa0b, znf827, arrb1, msi1a, sox32, si:dkeyp-84f3, sap130a, mapk15, znf142, tra2b, si:dkey-154p10, hnrnpabb, sf3b4, mapk6, znf451, LOC101883902, tra2a, ctcf, mapk3, hnrnpa0a, sap130b, hnrnpd, roraa,
hnrnpa3, mib2, cdx4, si:ch211-220i18, hnrnpa1b, rbm38, znf280d, mapk8b, nlk2, hnrnpa1a, si:ch211-269m15, mapk1, mib1, hnrnpdl, mapk13, pou5f3, pax6b, prdm9, nlk1, hnrnpaba, zbtb21, bmal1b, zbtb4, znf513a

Set: mapk4
